Organism: Rattus norvegicus
Source: miEAA, miRWalk Organs mature

microRNAs (5):
- rno-miR-194-5p
- rno-miR-150-5p
- rno-miR-192-5p
- rno-miR-215
- rno-miR-335

microRNA set: Extracellular Matrix
